GO term: signal peptidase complex
Species: Mus musculus
Database: Gene Ontology annotations
Description: A protein complex that is located in the endoplasmic reticulum membrane and cleaves the signal sequence from precursor proteins following their transport out of the cytoplasmic space.
Identifier: GO:0005787
Parent terms: is a membrane protein complex; is a endoplasmic reticulum protein-containing complex; is a serine-type endopeptidase complex; part of endoplasmic reticulum membrane
Aspect: cellular component
Evidence codes: IBA biological aspect of ancestor; IEA electronic annotation; ISO sequence orthology; ISS sequence or structural similarity

Genes annotated directly (7):
- Sec11c (SEC11 homolog C, signal peptidase complex subunit): part of, ISS; IBA; IEA; ISO
- Arxes2 (adipocyte-related X-chromosome expressed sequence 2): part of, IEA; IBA
- Spcs1 (signal peptidase complex subunit 1 homolog (S. cerevisiae)): part of, IEA; IBA; ISO
- Arxes1 (adipocyte-related X-chromosome expressed sequence 1): part of, IEA; IBA
- Spcs3 (signal peptidase complex subunit 3 homolog (S. cerevisiae)): part of, IEA; IBA; ISO
- Spcs2 (signal peptidase complex subunit 2 homolog (S. cerevisiae)): part of, IEA; IBA; ISO
- Sec11a (SEC11 homolog A, signal peptidase complex subunit): part of, ISS; IBA; IEA; ISO
